# Atypical Hemolytic Uremic Syndrome

Organism: Homo sapiens
Source: Harmonizome dataset DisGeNET Gene-Disease Associations
Set type: disease
Association: gene-disease associations curated from genetic association studies
Measurement: genetic association by data aggregation from genome-wide association and other genetic association studies

Genes (54):
BAAT ADAMTS13 ETFA PIGA MASP1 CFHR3 MS4A1 CPB1 CFB SPTA1 CD40LG GPI PRSS55 CD46 VWF CFHR1 CFH NFE2L2 CABIN1 SMARCAL1 CFHR5 CFI C5 CR1 C4BPA
CRYGD CD36 SPZ1 C3AR1 NHS GRHPR C17orf67 CFHR4 C4BPB G6PD MUC1 TNF HP C3 VTN THBS1 TRIM25 DGKE IL5 CAPG C5AR1 ACKR5 FHL1 KRT20 CRP
MTOR PLG THBD CRISP2

Link: https://www.disgenet.org/browser/0/1/0/C2931788
